molybdate ion transport
Xenopus tropicalis, Gene Ontology annotations

The directed movement of molybdate (MoO4 2-) ions into, out of or within a cell, or between cells, by means of some agent such as a transporter or pore. Molybdate is the bivalent anion derived from molybdic acid.

Identifier: GO:0015689
Parent terms: is a inorganic anion transport
Aspect: biological process
Evidence codes: IEA electronic annotation

Genes annotated directly (1):
- slc61a1 (solute carrier family 61 member 1): acts upstream of or within, IEA
